Gene set: gamma-Glutamyltransferase
Species: Homo sapiens
Database: Enrichr library PhenGenI Association 2021
Set type: genes mapped to variants associated with a trait
Resource: https://www.ncbi.nlm.nih.gov/gap/phegeni

Genes (127):
ADAMTS14, ALDH2, ARHGEF19, ATP8B1, BCL2L14, C12orf43, CAMTA1, CAPRIN1, CCAT1, CD276, CDH11, CDH13, CDK5P1, CEPT1, COX6A1P1, CPS1, CTNNA3, CUX2, DCANP1, DCSTAMP, DLG5, DRAM2, DYNLRB2, EFHD1, EPHA2,
EXOC3L4, F2RL2, FAT1P1, FBXO15, FGF14, FOXL1, FUT2, GABRB1, GAPDHP56, GCKR, GGT1, GJA1, GRK6, GSTT2B, HECTD4, HMGB3P3, HMGN2P18, HNF1A, HPRT1P2, ICE1, IGSF11, IQGAP2, ISX, ITGA1, KCNQ4,
KRTCAP2, LARGE-AS1, LARP7P4, LINC00265, LINC00898, LMO2, LOC100505549, LOC100506985, LOC101929341, LOC102724927, LRRC4C, LRRC75B, LRRTM4, MACROH2A1, MAF, MALRD1, MELK, MICAL3, MIF, MIR122, MIR3169, MIR548AD, MIR548AV, MIR6870, MIR8081,
MLIP, MLXIPL, MRPS21P4, MRPS36P3, MTND2P30, MYL2, MYL6P3, MYO1B, NCMAP, NEDD4L, OAS1, OAS3, OASL, PAK6, PCDH15, PCDH20, PDE10A, PGAM1P1, PKN2-AS1, PLK2, PRICKLE1, PRR7, PRR7-AS1, PSME2P1, PTMAP8,
RBFOX1, RNA5SP144, RORA, RPA3, RPL18P8, RPL19P11, RPL39P30, RPL7AP28, RPS15AP34, RPS6P9, RTTN, SILC1, SLC25A5P2, SLC25A5P7, SLC25A6P5, SLC2A2, SLC66A1LP, SLC9A8, SOCS6, SOX9-AS1, SRRM1P1, ST18, SUCLA2P2, TBC1D22A-AS1, UMAD1,
YTHDF1P1, ZNF827
